Organism: Schizosaccharomyces pombe
Source: PomBase single-locus phenotype annotations

Genes whose perturbation gives this phenotype (3):
- fcp1 (RNA polymerase II CTD phosphatase Fcp1): fcp1-L409A (amino_acid_mutation, Not assayed or wild type, Western blot assay) PMID:19026779; fcp1-N325A (amino_acid_mutation, Not assayed or wild type, Western blot assay) PMID:19026779; fcp1-D323A (amino_acid_mutation, Not assayed or wild type, Western blot assay) PMID:19026779; 1 more
- mei2 (RNA-binding protein Mei2): mei2-SATA (amino_acid_mutation, Not assayed or wild type, Western blot assay) PMID:22144909
- wis1 (mitogen-activated protein kinase kinase Wis1): wis1+ (wild_type, Overexpression, Western blot assay) PMID:22144909

Phenotype: increased phosphorylation of RNA polymerase II C-terminal domain serine 2 residues during vegetative growth
A cellular process phenotype observed in the vegetative growth phase of the life cycle in which the phosphorylation of the serine residue at position 2 within one or more copies of the heptapeptide repeat (YSPTSPS) of the C-terminal domain of RNA polymerase II occurs to a greater extent than normal.
Identifier: FYPO:0005041
Synonyms: increased phosphorylation of RNA polymerase II CTD serine 2 residues during vegetative growth
Parent terms: is a increased protein phosphorylation during vegetative growth; is a abnormal RNA polymerase II C-terminal domain phosphorylation
